Set: PMC3401231-pone.0041003.s005.xls-293T Flag-Tax-2 up-Gene Symbol
Species: Homo sapiens
Database: Enrichr library Rummagene signatures
Study: PMC3401231
Set type: gene sets mined from supplementary tables of open-access papers
Resource: https://rummagene.com/

Labelled up (143):
- HIVEP2 (HIVEP zinc finger 2)
- COBL (cordon-bleu WH2 repeat protein)
- CX3CL1 (C-X3-C motif chemokine ligand 1)
- ICAM1 (intercellular adhesion molecule 1)
- AMBN (ameloblastin)
- FIBIN (fin bud initiation factor homolog)
- G0S2 (G0/G1 switch 2)
- TNFAIP6 (TNF alpha induced protein 6)
- SNAP25 (synaptosome associated protein 25)
- NR4A2 (nuclear receptor subfamily 4 group A member 2)
- DOCK10 (dedicator of cytokinesis 10)
- GPR50 (G protein-coupled receptor 50)
- WNT5A (Wnt family member 5A)
- FAM43A (family with sequence similarity 43 member A)
- ZCCHC12 (zinc finger CCHC-type containing 12)
- TAPBPL (TAP binding protein like)
- EGR1 (early growth response 1)
- CCL20 (C-C motif chemokine ligand 20)
- APLF (aprataxin and PNKP like factor)
- MT1X (metallothionein 1X)
- EGFL6 (EGF like domain multiple 6)
- CHST13 (carbohydrate sulfotransferase 13)
- CDH11 (cadherin 11)
- PTX3 (pentraxin 3)
- DTX4 (deltex E3 ubiquitin ligase 4)
- SERPINA3 (serpin family A member 3)
- IL5RA (interleukin 5 receptor subunit alpha)
- PSME1 (proteasome activator subunit 1)
- CALCA (calcitonin related polypeptide alpha)
- ABTB2 (ankyrin repeat and BTB domain containing 2)
- NFKBIZ (NFKB inhibitor zeta)
- DUSP1 (dual specificity phosphatase 1)
- LRRTM2 (leucine rich repeat transmembrane neuronal 2)
- CAV1 (caveolin 1)
- TNC (tenascin C)
- HEATR1 (HEAT repeat containing 1)
- RELB (RELB proto-oncogene, NF-kB subunit)
- PTGES (prostaglandin E synthase)
- ETS1 (ETS proto-oncogene 1, transcription factor)
- RFTN1 (raftlin, lipid raft linker 1)
- ZMIZ2 (zinc finger MIZ-type containing 2)
- NR4A1 (nuclear receptor subfamily 4 group A member 1)
- CCL2 (C-C motif chemokine ligand 2)
- CD83 (CD83 molecule)
- IER3 (immediate early response 3)
- NFKBIA (NFKB inhibitor alpha)
- TAPBP (TAP binding protein)
- BCL3 (BCL3 transcription coactivator)
- CCNA1 (cyclin A1)
- LAMB3 (laminin subunit beta 3)
- IL15 (interleukin 15)
- COL12A1 (collagen type XII alpha 1 chain)
- ERAP1 (endoplasmic reticulum aminopeptidase 1)
- PCSK2 (proprotein convertase subtilisin/kexin type 2)
- MYB (MYB proto-oncogene, transcription factor)
- CA8 (carbonic anhydrase 8 (inactive))
- SELE (selectin E)
- IER2 (immediate early response 2)
- TPPP (tubulin polymerization promoting protein)
- GADD45B (growth arrest and DNA damage inducible beta)
- GBP3 (guanylate binding protein 3)
- VCAM1 (vascular cell adhesion molecule 1)
- TAP1 (transporter 1, ATP binding cassette subfamily B member)
- PLAT (plasminogen activator, tissue type)
- CSRNP1 (cysteine and serine rich nuclear protein 1)
- FMNL3 (formin like 3)
- CDC42EP5 (CDC42 effector protein 5)
- PSMB9 (proteasome 20S subunit beta 9)
- SGPP2 (sphingosine-1-phosphate phosphatase 2)
- EMILIN2 (elastin microfibril interfacer 2)
- CFI (complement factor I)
- TFPI2 (tissue factor pathway inhibitor 2)
- TJP2 (tight junction protein 2)
- GBP1 (guanylate binding protein 1)
- SLFN5 (schlafen family member 5)
- ZC3H12A (zinc finger CCCH-type containing 12A)
- MSX1 (msh homeobox 1)
- MAP3K8 (mitogen-activated protein kinase kinase kinase 8)
- TNFAIP3 (TNF alpha induced protein 3)
- GEM (GTP binding protein overexpressed in skeletal muscle)
- FLVCR2 (FLVCR choline and putative heme transporter 2)
- CCL1 (C-C motif chemokine ligand 1)
- DEPP1 (DEPP autophagy regulator 1)
- JAM2 (junctional adhesion molecule 2)
- NCOA7 (nuclear receptor coactivator 7)
- ALPK2 (alpha kinase 2)
- PTGER4 (prostaglandin E receptor 4)
- IKZF1 (IKAROS family zinc finger 1)
- OLFM3 (olfactomedin 3)
- NTRK2 (neurotrophic receptor tyrosine kinase 2)
- CSF1 (colony stimulating factor 1)
- NAMPT (nicotinamide phosphoribosyltransferase)
- EBI3 (Epstein-Barr virus induced 3)
- CXCL6 (C-X-C motif chemokine ligand 6)
- CD70 (CD70 molecule)
- NFKB2 (nuclear factor kappa B subunit 2)
- COL22A1 (collagen type XXII alpha 1 chain)
- CCL5 (C-C motif chemokine ligand 5)
- TNF (tumor necrosis factor)
- SPRY4 (sprouty RTK signaling antagonist 4)
- MT2A (metallothionein 2A)
- KLF5 (KLF transcription factor 5)
- NEDD9 (neural precursor cell expressed, developmentally down-regulated 9)
- PPP1R14C (protein phosphatase 1 regulatory inhibitor subunit 14C)
- AQP4 (aquaporin 4)
- PPP1R15B (protein phosphatase 1 regulatory subunit 15B)
- TNFRSF9 (TNF receptor superfamily member 9)
- IFIT3 (interferon induced protein with tetratricopeptide repeats 3)
- ID1 (inhibitor of DNA binding 1)
- HAS2 (hyaluronan synthase 2)
- PLCE1 (phospholipase C epsilon 1)
- PRF1 (perforin 1)
- JAK3 (Janus kinase 3)
- IRF1 (interferon regulatory factor 1)
- CXCL3 (C-X-C motif chemokine ligand 3)
- PDZD2 (PDZ domain containing 2)
- SSTR2 (somatostatin receptor 2)
- OLFM1 (olfactomedin 1)
- CXCL2 (C-X-C motif chemokine ligand 2)
- SCG3 (secretogranin III)
- CXCL1 (C-X-C motif chemokine ligand 1)
- STUM (stum, mechanosensory transduction mediator homolog)
- ID3 (inhibitor of DNA binding 3)
- KRT17 (keratin 17)
- BMP2 (bone morphogenetic protein 2)
- TLR3 (toll like receptor 3)
- UBD (ubiquitin like modifier D)
- REL (REL proto-oncogene, NF-kB subunit)
- DDR1 (discoidin domain receptor tyrosine kinase 1)
- JUNB (JunB proto-oncogene, AP-1 transcription factor subunit)
- ELF3 (E74 like ETS transcription factor 3)
- CDC20B (cell division cycle 20B)
- BIRC3 (baculoviral IAP repeat containing 3)
- CXCL10 (C-X-C motif chemokine ligand 10)
- IFIH1 (interferon induced with helicase C domain 1)
- PELO (pelota mRNA surveillance and ribosome rescue factor)
- ADGRG2 (adhesion G protein-coupled receptor G2)
- ANO9 (anoctamin 9)
- NUP153 (nucleoporin 153)
- ZCCHC18 (zinc finger CCHC-type containing 18)
- NOL4 (nucleolar protein 4)
- CXCL5 (C-X-C motif chemokine ligand 5)
- GBP2 (guanylate binding protein 2)
